# lysyl-tRNA aminoacylation

Organism: Schizosaccharomyces pombe
Source: Gene Ontology annotations
Aspect: biological process
Evidence codes: IBA biological aspect of ancestor; IEA electronic annotation

The process of coupling lysine to lysyl-tRNA, catalyzed by lysyl-tRNA synthetase. The lysyl-tRNA synthetase is a class-II synthetase. The activated amino acid is transferred to the 3'-OH group of a lysine-accetping tRNA.

Genes annotated directly (2):
- krs1 (lysine--tRNA (Lys) ligase Krs1): involved in, IEA; IBA
- msk1 (lysine--tRNA (Lys) ligase): involved in, IEA; IBA

Identifier: GO:0006430
Parent terms: is a tRNA aminoacylation for protein translation
